# spinocerebellar degeneration

Organism: Homo sapiens
Source: Harmonizome dataset DISEASES Text-mining Gene-Disease Association Evidence Scores
Set type: disease
Association: gene-disease associations from automated text-mining of biomedical literature
Measurement: association by text-mining

Genes (451):
ATXN3 FXN ATXN1 ATXN2 TWNK SPTBN2 PLEKHG4 CACNA1A ATN1 ATXN10 PRKCG TTPA AFG3L2 TDP1 ACO2 FGF14 TBP ISCU TTBK2 BEAN1 PDYN PPP2R2B CFAP410 GPAA1 ATXN1L
KCNC3 ITPR1 ATXN7 HTT ABCB7 SACS NOP56 JPH3 APTX POLG PIP5K1B TGM6 ANP32A KLHL1 NFS1 ATXN2L BAIAP2 FTMT CALB1 AFF2 SETX RBM17 TRH AR BCS1L
BAIAP2L1 VCP FTL RBFOX1 FTH1 SLC1A6 HSCB HBP1 SLF2 TTC19 JOSD2 KCND3 SLC5A5 SLC25A28 SUMF1 SRSF9 F13A1 DNAJC7 DNAJB1 RAI1 FMR1 RAD23A SERPINA3 HDAC9 HDAC3
KCNN3 U2AF2 IREB2 TOP1 PANK2 SPG7 FECH HSPA4 ATXN3L ANO10 AGTPBP1 JOSD1 ATCAY PABPC1 ACO1 CS MIPEP HSPA5 TMEM185A DNAJA1 PAXIP1 GRID2 CA11 SYT14 PVALB
KCNA1 PQBP1 WBP11 GLRX5 KCNC1 C9orf72 HSPA8 THSD7A TF NEDD4 SFXN1 PMPCB HSPB1 PRKN RERE SOD2 PAIP2 H3-7 H3-3B H3-3A MARCHF5 NPDC1 GLO1 PANK1 MSH3
DAGLA PARK7 PRKACG CREBBP PHF14 DRC5 FUS DMPK PRNP CRIPT MAP1B GRM1 RAD23B USP14 GMPR TFR2 HEPH EXOC6 DLST GINS1 SLC40A1 CREB1 CNTN4 DDX6 PML
PTPA SCAI SH3GL2 MAB21L1 FERD3L HIBCH AMPD1 EXOSC3 LMTK1 TIMM44 SLC11A2 CELF1 MBNL1 TLE2 SYNE1 RPA3 HSPB8 KCNC2 TFRC NDUFB11 KCNIP2 CDSN GLRX3 MANF NCOA3
SH3GL3 TRPC3 HNRNPK CCDC88C OPCML S100B DCTN1 CEBPD RGS8 HFE CLINT1 CASP3 COXFA4 MTCP1 GOLGA3 SLC18A2 MDH1 CP OLFM1 NTM E4F1 SPTAN1 COQ8A GTF2B SRSF4
OPA3 FBXW8 USP15 MTHFD2 NR2E1 ANO6 DGKB OGDH TFAP4 NPS NDUFA1 NPLOC4 GPX1 RARS2 DNAAF9 NPTX2 DICER1 HMOX1 STRN ANO2 HEXA LIG1 MAPT HAAO CHAT
INS NXF1 MT4 STAU1 KEL GPX5 GPX4 KCNA6 PTPRR KCNC4 SLC1A3 CAST NLK FGF12 SLC25A37 FGF13 SOX2 KLF4 CIC PDLIM3 DNAH8 GAPDH ITPR3 NFYB BAG3
WWP2 SYP NBR1 MFN2 ELOVL5 CRYAB PNKP MAP4K2 MDH2 HSPA1A CPOX HTR1A HELT NUP62 RASGRP2 NR2E3 OMA1 SRSF1 DNAJC6 VRK1 SMUG1 TCERG1 HSF1 RNF4 SIL1
SQSTM1 FGF1 SNX9 MARCKS GAD2 PMM2 SH2B3 GRIA2 PTER ALAS1 ATM AFP CNTNAP1 SEPTIN7P2 HSPA1B PSEN1 DARS2 PINK1 SNAP91 NCOR1 SYNJ1 GPR37 WWP1 ADGRB1 MSH2
XRCC6 CLPP PMS2 TIMM8A BECN1 CACNB4 TAC1 LIG4 SLC39A14 CTCF GSTA3 IFI44 GSTA2 GSTA4 CELF2 POLG2 GSTA1 ZFYVE26 MRO TECR PPP2CA HNRNPL ACTN2 CALB2 ELANE
TTR FEN1 KHSRP MRE11 GYPE VIM TAF8 MAP2 SPG11 SEPTIN5 AGK FA2H PPAT FOXH1 CNBP PGK1 INPP5A INA RARS1 DBI RAB3A LDB3 UBE2S CD4 LDHAL6B
MAP4 TIMELESS VPS13A PSMD4 SUMO1 LDHAL6A CSTB MBP MED12 GUK1 CTNND2 ASIC1 SUCLG2 POU3F2 ZFY REXO1L1P PCLAF NKX2-1 MIR25 PAX2 CLN5 LDHC LDHB ELF3 DCX
SULT2A1 MED1 KCNA5 ATP5F1B SIRT3 TH CUL1 CASP2 TPP1 CD3D SLC25A19 AMFR CLOCK HJV CEACAM1 MSH6 CKM HMGCL SLC17A5 GREM2 ARHGDIA GAP43 SFTPC SDF4 SSX1
TST CDK7 STS ME1 PRDX5 DLD PORCN COX4I1 DNM1 ATL1 CRH EPM2A SLC1A2 MMUT CLN6 TNFRSF21 ARSH NRF1 SIX4 LDHA XPO1 FDX1 DDC TJP2 FCER2
RUNX1T1 MFN1 NONO EGR3 SLC17A6 EIF3A ADORA2A PGM1 ATG7 MGAM GLUL CAPN1 HLCS IMPACT ICMT AGAP3 ASNS HAP1 TGM2 DDX19B MAML1 SHBG PICK1 PFKL PPARG
CA8
